Organism: Homo sapiens
Source: ChEA3 tissue library, upper GI
Content: genes co-expressed with the factor in samples of this tissue

Co-expressed genes (300):
RP5-1106E3.1, HSPB1P2, SLC36A1, TLX3, PHF21B, GAL3ST3, RP3-384D21.2, RBM22P4, DNAJC19P7, CKS1BP7, BATF, AC005042.2, NCAPGP2, MLYCD, PCP4L1, SMAGP, AC005014.5, KB-1562D12.2, RP11-692C23.1, RP11-12K11.1, GRAMD4P7, AC098592.7, RP11-651K21.1, PHB1P20, RPSAP39,
YWHAQP7, OR56A5, PIK3CB, TDRKH, ZNF561, MED28P8, ERP27, RP11-715J22.1, GCNT2, RPL7AP10, OR7E101P, EBP, ENDOD1, RPL23AP55, AC104076.2, RP11-109L13.1, PRR22, PI4K2B, OR8B5P, RP11-113C12.2, ETNPPL, SUGT1P2, SLC25A31, SFTPD, TRAPPC14,
LY6G6C, CRYM, RP11-231N9.1, ZDHHC23, STX19, RP11-163E9.1, BBC3, RP11-474G23.1, KRTCAP3, RP11-569A2.2, PNPLA1, BOK, RPS7P15, AC133965.1, RLIMP1, PRPF3, EEF1A1P38, ZBTB21, SGCG, CLIC6, OR52A1, CUL5, ELOVL7, GRB7, NOD2,
TENT2, MED14, RAB33A, FBP1, EP400, SORBS2, CH17-248H7.3, MYEF2, SV2B, ABCB5, VASH1, VCPIP1, ICAM4, PLN, AMIGO1, HNRNPCP8, SCX, MED10, RTN3, HTR1DP1, ZNF783, GOLGA8B, TOP2B, VPS25, GPR143,
USP2, SLC9C2, CCNG1, DIXDC1, RAD51AP1P1, ALAS1, FAM86GP, RP11-524O24.2, LAMTOR5P1, SHB, RP11-47G4.1, SLC18A2, DHRS4L1, RNF34, HYAL3, RP11-841C19.1, CTD-2533K21.1, RP4-728D4.3, TTI1, TSPOAP1, RGP1, AC009237.8, KCTD16, MTUS1, RP11-296E7.1,
SBNO1, POMGNT1, C1QTNF9B, RP11-131J4.12, PSG11, CHRNA5, CLASP1, PTCHD3P2, RP11-730B22.1, RP11-685B14.1, CNBD2, HNRNPH2, CTC-512J14.5, UQCRFS1P2, RP3-522D1.2, RPSAP66, RPS6P16, RIPPLY2, KMT5C, WARS2, RP11-512G4.1, DDX43P2, PRR36, DUSP3, RPSAP15,
SLC25A23, METTL17, LSS, PCMTD1P7, RP11-235E17.2, SGK2, BMS1P13, VSTM2L, ADCK2, TRIM39, SH2D3C, NTN5, CH17-164J11.1, RP11-350O14.18, LNP1, RPSAP26, PPM1L, ATL2, RNF149, RPS15AP5, SAC3D1, GEMIN4, RIPOR1, MYD88, RPL30P2,
HMGB1P31, TMPRSS11F, FOXB1, PCDH1, GOLGA6L5P, RP11-147I3.1, HDAC9, HPS4, MTND4LP30, TMEM38A, ZSWIM6, PPP1R3E, RPL21P2, SP9, DEF6, RP3-403A15.1, EXPH5, MRPS7, IDH3B, TMEM63C, H2AC12, AC017081.2, TRMT2B, ADPRS, SLC71A1,
DAZAP1, WASHC5, TOGARAM1, TMEM65, BAG6, KIAA0753, KBTBD4, SETD1B, RP11-346D6.4, FOCAD, ARFGEF2, PCDHGA7, C22orf39, H4C1, NDNF, CTD-2547L16.3, DNAJB1P1, KIAA0232, DLX2, RP11-564D11.3, TLL1, DYNC1I2, LRRFIP2, POLN, GPER1,
SLC37A1, NIPAL3, MFSD6, DPYSL2, IGIP, TRAFD1, CALM1P1, FO538757.1, EPHX1, RP11-114G11.3, VWA5A, ALKAL1, DDX42, MYCBP2, ARHGAP40, ADCY1, ZNF436, ARGFX, LIMS2, ANKFY1, AGO1, PACSIN1, ARHGEF12, FRY, FAM241B,
RP11-364L4.1, PLS1, KRT18P61, PPM1H, NAXD, RP11-568J23.1, ZFAND1, RRN3, SUN3, AP000436.4, GTF2E1, VPS26C, AC018755.16, PLA2G5, NHSL3, RP11-498M14.1, HIVEP3, FRAT2, GPRIN1, SH3BGRL2, TMEM178B, IDH1, SEC11C, ST7, PLXNA2,
VTCN1, GNRH1, CELF3, SORT1, MYO5B, DYRK1A, ACVR2B, RP11-5P22.1, SCAMP5, CELF4, NRIP1, LRRC9, GALNT1, STK24, AMER3, LHX9, LRP10, SOHLH2, PDE7A, MID2, RP11-123C21.2, NOAZFP, SNPH, RP11-771F20.1, PIANP

Transcription factor: ZHX2 (zinc fingers and homeoboxes 2)
